GO term: RNA polymerase II CTD heptapeptide repeat S7 phosphatase activity
Species: Canis lupus familiaris
Database: Gene Ontology annotations
Description: Catalysis of the reaction: RNA polymerase II large subunit CTD heptapeptide repeat--phospho-L-serine (consensus YSPTSPS)(position 7) + H2O = RNA polymerase II large subunit + phosphate.
Identifier: GO:0180008
Synonyms: RNA polymerase II C-terminal domain S7 phosphatase activity
Parent terms: is a RNA polymerase II CTD heptapeptide repeat phosphatase activity
Aspect: molecular function
Evidence codes: IEA electronic annotation

Genes annotated directly (1):
- PPP2CA (protein phosphatase 2 catalytic subunit alpha): enables, IEA
